Organism: Homo sapiens
Source: miEAA, miRTarBase mature

microRNAs (1):
- hsa-miR-146b-3p

microRNA set: NPAS4
